achondrogenesis type IA
Caenorhabditis elegans, Alliance of Genome Resources disease annotations

An achondrogenesis that results in abnormal ossification of the located in vertebral column or located in spine.

Identifier: DOID:0080054
Synonyms: ACG1A; achondrogenesis, Houston-Harris type; achondrogenesis type 1A; Houston-Harris achondrogenesis
Parent terms: is a autosomal recessive disease; is a spinal disease; is a achondrogenesis; is a achondroplasia
Evidence codes: IEA electronic annotation

Associated genes (1):
- sql-1 (GRIP domain-containing protein): implicated via orthology, IEA based on TRIP11 (Hsa), Trip11 (Mmu)
